# eoe

Organism: Homo sapiens
Source: Harmonizome dataset GeneRIF Biological Term Annotations
Set type: biological term
Association: gene-biological term associations from literature-supported statements describing functions of genes
Measurement: association by literature curation

Genes (8):
CCL26, CD1D, CLDN1, CXCL16, IL15, OCLN, PDGFRA, STAT6
